Gene set: negative regulation of cardiocyte differentiation
Species: Homo sapiens
Database: Harmonizome dataset GO Biological Process Annotations 2023
Link: http://amigo.geneontology.org/amigo/term/GO_1905208
Set type: biological process
Association: gene-biological process associations from curated gene annotations
Measurement: association by literature curation

Genes (7):
- SOX6 (SRY-box transcription factor 6)
- BMP2 (bone morphogenetic protein 2)
- HEY2 (hes related family bHLH transcription factor with YRPW motif 2)
- FZD7 (frizzled class receptor 7)
- FRS2 (fibroblast growth factor receptor substrate 2)
- DKK1 (dickkopf Wnt signaling pathway inhibitor 1)
- EGFR (epidermal growth factor receptor)
